Organism: Mus musculus
Source: Gene Ontology annotations
Aspect: cellular component
Evidence codes: IBA biological aspect of ancestor; IDA direct assay; IEA electronic annotation; ISO sequence orthology; ISS sequence or structural similarity

Genes annotated directly (6):
- Myl9: part of, IDA PMID:21126233; IBA
- Myl12b: part of, IDA PMID:21126233; IBA
- Myh9: part of, IDA PMID:21126233; IBA; IEA; ISO
- Myh10: part of, IDA PMID:21126233; IBA; IEA; ISO
- Myh14: part of, IBA; IEA; ISO
- Limch1 (LIM and calponin homology domains 1): colocalizes with, ISS; ISO

Genes annotated directly: part of, IBA (18):
Myh1, Myh11, Myh13, Myh15, Myh2, Myh3, Myh4, Myh6, Myh7, Myh7b, Myh8, Myl1, Myl3, Myl4, Myl6, Myl6b, Myo18a, Myo18b

Further genes annotated to more specific terms (1):
Ttn

GO term: myosin II complex
A myosin complex containing two class II myosin heavy chains, two myosin essential light chains and two myosin regulatory light chains. Also known as classical myosin or conventional myosin, the myosin II class includes the major muscle myosin of vertebrate and invertebrate muscle, and is characterized by alpha-helical coiled coil tails that self assemble to form a variety of filament structures.
Identifier: GO:0016460
Parent terms: is a myosin complex
Child terms with annotated genes: muscle myosin complex (6)
